GO0042805 actinin binding
Homo sapiens, miEAA, miRWalk GO mature

microRNAs (11):
hsa-miR-155-5p, hsa-miR-192-5p, hsa-miR-21-5p, hsa-miR-26a-5p, hsa-miR-142-3p, hsa-miR-215-5p, hsa-miR-106b-5p, hsa-miR-16-5p, hsa-miR-26b-5p, hsa-miR-17-5p, hsa-miR-93-5p
